GO term: lens placode formation involved in camera-type eye formation
Species: Rattus norvegicus
Database: Gene Ontology annotations
Description: Establishment and formation of the optic placode, paired ectodermal placodes that become invaginated to form the embryonic lens vesicles.
Identifier: GO:0046619
Synonyms: optic placode formation in camera-type eye; optic placode formation involved in camera-style eye
Parent terms: is a lens placode formation; part of embryonic camera-type eye formation
Aspect: biological process
Evidence codes: IEA electronic annotation; ISO sequence orthology

Genes annotated directly (2):
- Frs2 (fibroblast growth factor receptor substrate 2): acts upstream of or within, ISO
- Prox1 (prospero homeobox 1): involved in, IEA; ISO
